# focal epilepsy

Organism: Homo sapiens
Source: DISEASES (Jensen lab), knowledge channel; confidence from 1 to 5

An epilepsy that is characterized by seizures that are preceded by an isolated disturbance of a cerebral function and arise from an epileptic focus, a small portion of the brain that serves as the irritant driving the epileptic response.

Genes annotated directly: confidence 5, MedlinePlus (12):
CABP4, CHRNA2, CHRNA4, CHRNB2, CRH, DEPDC5, KCNT1, LGI1, MICAL1, NPRL2, NPRL3, RELN

Identifier: DOID:2234
Synonyms: abdominal epilepsy; amygdalo-hippocampal epilepsies; Amygdalo-Hippocampal Epilepsy; benign occipital epilepsies; Benign Occipital Epilepsy; Childhood Benign Focal Epilepsy
Parent terms: is a epilepsy
Child terms with annotated genes: familial focal epilepsy with variable foci (3); temporal lobe epilepsy (4); frontal lobe epilepsy (9)
